Organism: Mus musculus
Source: CellMarker 2.0
Tissue: Heart muscle
Condition: normal

Marker genes (1):
- Dcn (decorin): reported as DC; experiment (PMID 33296652)

Cell type: Dendritic cell, Heart muscle
Cell Ontology: CL:0000451
Papers: Cell-Type-Specific Gene Regulatory Networks Underlying Murine Neonatal Heart Regeneration at Single-Cell Resolution. Cell reports 2020 (PMID 33296652)
